# RNA-directed DNA polymerase activity

Organism: Schizosaccharomyces pombe
Source: Gene Ontology annotations
Aspect: molecular function
Evidence codes: IEA electronic annotation

Catalysis of the reaction: a 2'-deoxyribonucleoside 5'-triphosphate + DNA(n) = diphosphate + DNA(n+1); RNA-template-directed extension of the 3'-end of a DNA strand by one deoxynucleotide at a time.

Genes annotated directly (1):
- trt1 (telomerase reverse transcriptase Trt1): enables, IEA

Identifier: GO:0003964
Parent terms: is a DNA polymerase activity
Child terms with annotated genes: telomerase activity (1)
